ZNF263 (zinc finger protein 263)
Homo sapiens, ChEA3 tissue library, upper GI

Content: genes co-expressed with the factor in samples of this tissue

Co-expressed genes (300):
PABPC1P12 EPHA8 MBNL3 RP11-364M6.1 DASS-23B5.1 CCP110 CIMIP2C SIRT5 CEACAMP10 RFX8 HNRNPKP3 LRRC63 RP1-152L7.5 SDSL TSPAN13 PDE6D LL0XNC01-131B10.2 RP11-343H5.4 SLC52A1 SLC10A5 STEAP2 KIF9 ALG2 VPS37C MTERF1
RP11-894J14.5 ENTPD1 MASP1 METAP1 AFF1 RALGAPB PTPRT RBKS ARL4C ABLIM3 OR7E36P SLC25A1 GJB4 HENMT1 NAIF1 DCXR SYT9 LYPD6B CEP20 CFAP46 PRDX3 FERRY3 RRP9 TSSC2 CTNNBL1
TRIM54 RPS23P8 EID3 RPL39P5 FUT2 FAF2 BBS5 LYARP1 TUBGCP2 HOMER1 EIF1AD MINDY2 CTSH HES6 STX5 NRBF2P4 RBM17P3 TRAV39 PCYT2 CYC1 LDAH TERF2 ARMH1 PRELID3B CYP51A1P3
TCF20 STAM2 NOL3 CDV3 IL17RE SPTA1 TXNDC9 ACRV1 SLAMF7 DUSP14 NOP56P1 ELOVL7 STAM IRF5 RPL12P16 CLEC12A OSTC ACY1 POMZP3 TMPRSS13 DELE1 TUBG2 DHCR7 TUNAR PRELID1P1
RPL12P23 KPNA6 RSU1 SPA17 RPL7P9 ETF1P2 INPPL1 HEATR6 SLC6A2 SPG21 CYTH2 RUVBL1 ANKLE2 ADAM11 RPS12P26 RP11-504P24.3 EIF3EP2 ACP7 C1orf198 MTFR1 VKORC1 LRGUK FRG1GP MAP2K4P1 DEFB1
LETM1 TLR3 CUL3 DTWD2 COX6C AGTPBP1 RPL7L1 COMT MGC2752 ZBTB46 DUS4L TCAM1P CDH12 RPL34P1 FZD6 RP11-162A12.3 RP11-17M15.2 CFAP221 FAR2P2 CEP126 BARX2 TAOK2 RPL12P37 CLVS1 ZDHHC23
NBPF25P SLC25A27 ZNF408 DBP NECTIN2 HSD3B7 CNTNAP1 MYADML SIRAL1 ARHGAP11B BRI3BPP1 FAM220A GCSHP5 RAB3IP RP11-467J12.4 ADGRF5P1 VIPAS39 PHLDA2 YIF1B XRCC3 CH17-260O16.1 SLC51A AGAP1 PATL2 AP1B1
ELOC RBM23 CNOT2 GLE1 CNPY2 CYP2B6 FIGN RP11-977G19.10 ZSCAN4 GPI HSD17B10 AC133965.1 AC254788.1 ZNF146 HTN3 MECR CASP6 RP5-988G15.1 EARS2 ANKRD30B ARMCX7P PNPT1 RPSAP44 DMRTA1 CH507-9B2.3
TNPO2 CHD9 TMEM144 PRSS36 RP11-342F17.1 RP11-178L8.4 RP11-392O18.2 RHBG TTC21A POLR2J4 RP1-161C16.1 AC092638.1 RP11-692M12.5 VEGFA D2HGDH CTD-3141N22.1 RP11-227H15.7 RP11-63K6.4 CASTOR3P RP11-304F15.5 CSMD1 PIR TNNT2 RFK EEF1GP7
GUSBP2 FOXQ1 PMCH HSD17B4 ZFPM1 CABP7 VANGL1 PMPCB SFTPD SYN2 ACTR5 HNRNPK AMD1 ACAT2 DCAF8 GRID2IP AC092641.2 METTL1 DPF2 MYH10 HIPK1 CRYZL1 CALML4 SPDYE10 SP1
RP11-109L13.1 Z97634.3 UGT8 ZNF648 ARHGAP21 POT1 RPS20P22 SFXN1 SLC3A2 CNIH4 RPL7AP10 SLC25A31 IFIT5 OXLD1 KLHL18 GRPEL1 RP11-474G23.1 SLC9C2 PSMD5 SPRY3 CICP22 GNG7 RP11-317B17.3 RP11-460G11.2 ZBTB38
SEH1L AC104076.2 MATCAP1 NT5M FMNL2 MTRNR2L7 SPCS1 YIPF6 BTBD7 ZMAT5 ASNSD1 AC244489.1 WDTC1 AC108463.2 RPS7P14 TXNL4B DCAF8L2 SLC26A7 RP11-214O14.1 RP11-569A2.2 NPIPA8 AKT3 VWA7 CICP14 TFEB
